Gene set: LYPD3
Species: Homo sapiens
Database: Harmonizome dataset Pathway Commons Protein-Protein Interactions
Description: LY6/PLAUR domain containing 3.  (NCBI Entrez Gene Database, 27076)
Link: http://www.ncbi.nlm.nih.gov/gene/27076
Set type: interacting protein
Association: protein-protein associations from low-throughput or high-throughput protein-protein interaction data
Measurement: association by data aggregation

Genes (40):
- ABCG2 (ATP binding cassette subfamily G member 2 (JR blood group))
- AGR2 (anterior gradient 2, protein disulphide isomerase family member)
- AGR3 (anterior gradient 3, protein disulphide isomerase family member)
- ALDH18A1 (aldehyde dehydrogenase 18 family member A1)
- ALPP (alkaline phosphatase, placental)
- CPM (carboxypeptidase M)
- CTRB1 (chymotrypsinogen B1)
- DSG2 (desmoglein 2)
- FLOT1 (flotillin 1)
- FLOT2 (flotillin 2)
- FOLR1 (folate receptor alpha)
- FYN (FYN proto-oncogene, Src family tyrosine kinase)
- GNAI1 (G protein subunit alpha i1)
- GNAI2 (G protein subunit alpha i2)
- GNAI3 (G protein subunit alpha i3)
- GNAS (GNAS complex locus)
- GNB1 (G protein subunit beta 1)
- GNB2 (G protein subunit beta 2)
- GNB4 (G protein subunit beta 4)
- GNG12 (G protein subunit gamma 12)
- GPRC5A (G protein-coupled receptor class C group 5 member A)
- HNRNPA1 (heterogeneous nuclear ribonucleoprotein A1)
- HNRNPCL1 (heterogeneous nuclear ribonucleoprotein C like 1)
- HNRNPU (heterogeneous nuclear ribonucleoprotein U)
- LGALS1 (galectin 1)
- LYN (LYN proto-oncogene, Src family tyrosine kinase)
- MISP (mitotic spindle positioning)
- NEXN (nexilin F-actin binding protein)
- PACSIN3 (protein kinase C and casein kinase substrate in neurons 3)
- PKM (pyruvate kinase M1/2)
- PPP1R12A (protein phosphatase 1 regulatory subunit 12A)
- RBMX (RNA binding motif protein X-linked)
- RPL17 (ribosomal protein L17)
- RRAS2 (RAS related 2)
- RTN4RL2 (reticulon 4 receptor like 2)
- SPECC1 (sperm antigen with calponin homology and coiled-coil domains 1)
- STOM (stomatin)
- SVIL (supervillin)
- TMOD3 (tropomodulin 3)
- TRIM69 (tripartite motif containing 69)
